Organism: Homo sapiens
Source: Harmonizome dataset GeneSigDB Published Gene Signatures
Set type: PubMedID
Association: gene-PubMedID associations by PubMedID of publication reporting gene signature
Measurement: association by data aggregation

Genes (32):
- PLD1 (phospholipase D1)
- CXCL1 (C-X-C motif chemokine ligand 1)
- PLOD2 (procollagen-lysine,2-oxoglutarate 5-dioxygenase 2)
- SYNPO2 (synaptopodin 2)
- WNT5A (Wnt family member 5A)
- CXCL2 (C-X-C motif chemokine ligand 2)
- CXCL11 (C-X-C motif chemokine ligand 11)
- HSPB1 (heat shock protein family B (small) member 1)
- CXCL6 (C-X-C motif chemokine ligand 6)
- FYN (FYN proto-oncogene, Src family tyrosine kinase)
- MMP1 (matrix metallopeptidase 1)
- NFKBIA (NFKB inhibitor alpha)
- HAS1 (hyaluronan synthase 1)
- HSD11B1 (hydroxysteroid 11-beta dehydrogenase 1)
- PTGS2 (prostaglandin-endoperoxide synthase 2)
- IL6ST (interleukin 6 cytokine family signal transducer)
- CXCL3 (C-X-C motif chemokine ligand 3)
- CCL13 (C-C motif chemokine ligand 13)
- LMOD1 (leiomodin 1)
- CCL2 (C-C motif chemokine ligand 2)
- TNFAIP6 (TNF alpha induced protein 6)
- PTGES (prostaglandin E synthase)
- PCDH18 (protocadherin 18)
- TGM2 (transglutaminase 2)
- LBP (lipopolysaccharide binding protein)
- CXCL5 (C-X-C motif chemokine ligand 5)
- IL6 (interleukin 6)
- LIF (LIF interleukin 6 family cytokine)
- CTSS (cathepsin S)
- MMP13 (matrix metallopeptidase 13)
- CXCL8 (C-X-C motif chemokine ligand 8)
- CSGALNACT1 (chondroitin sulfate N-acetylgalactosaminyltransferase 1)

Gene list: 18707017-Table1
Study: PMID:18707017
Link: http://genesigdb.org/genesigdb/signaturedetail.jsp?signatureId=18707017-Table1
